# positive regulation of ubiquitin protein ligase activity

Organism: Nakaseomyces glabratus CBS 138
Source: Gene Ontology annotations
Aspect: biological process
Evidence codes: IEA electronic annotation

Any process that activates or increases the frequency, rate or extent of ubiquitin protein ligase activity.

Genes annotated directly (3):
- CAGL0A00605g: acts upstream of or within, IEA
- CAGL0F07337g: acts upstream of or within, IEA
- CAGL0L06578g: acts upstream of or within, IEA

Identifier: GO:1904668
Synonyms: positive regulation of protein ubiquitination activity; up regulation of protein ubiquitination activity; up regulation of ubiquitin ligase activity; up regulation of ubiquitin protein ligase activity; up-regulation of protein ubiquitination activity; up-regulation of ubiquitin ligase activity
Parent terms: is a positive regulation of ubiquitin-protein transferase activity; is a regulation of ubiquitin protein ligase activity
